# WAY-308280

Organism: Homo sapiens
Source: Probes & Drugs

Targets (10):
- MAPT (microtubule associated protein tau): biochemical pActivity 4.58
- KDM4E (lysine demethylase 4E): biochemical pActivity 4.6
- THRB (thyroid hormone receptor beta): biochemical pActivity 4.75
- NPC1 (NPC intracellular cholesterol transporter 1): biochemical pActivity 5.55
- HPGD (15-hydroxyprostaglandin dehydrogenase): biochemical pActivity 4.55
- CYP1A2 (cytochrome P450 family 1 subfamily A member 2): biochemical pActivity 4.95
- CYP2C9 (cytochrome P450 family 2 subfamily C member 9): biochemical pActivity 4.8
- CYP2C19 (cytochrome P450 family 2 subfamily C member 19): biochemical pActivity 4.9
- ALDH1A1 (aldehyde dehydrogenase 1 family member A1): biochemical pActivity 4.45
- RAB9A (RAB9A, member RAS oncogene family): biochemical pActivity 5.35
